Organism: Aspergillus nidulans FGSC A4
Source: Gene Ontology annotations
Aspect: molecular function
Evidence codes: IBA biological aspect of ancestor; IDA direct assay; IEA electronic annotation

Genes annotated directly (9):
- ANIA_02709 (protein eglE): enables, IBA; IEA
- ANIA_03326 (uncharacterized protein): enables, IEA
- ANIA_03336 (uncharacterized protein): enables, IEA
- manA: enables, IDA PMID:16844780; IBA; IEA
- manB: enables, IDA PMID:16844780; IBA; IEA
- manC: enables, IDA PMID:16844780; IDA PMID:21867780; IBA; IEA
- manD: enables, IBA; IEA
- manE: enables, IEA
- manF (protein manD): enables, IBA; IEA

GO term: mannan endo-1,4-beta-mannosidase activity
Catalysis of the random hydrolysis of (1->4)-beta-D-mannosidic linkages in mannans, galactomannans, glucomannans, and galactoglucomannans.
Identifier: GO:0016985
Parent terms: is a beta-mannosidase activity
